P2Y purinoceptor 10 (P2RY10)
Therapeutic Target Database, literature-reported target

Gene: P2RY10
Synonyms: Putative P2Y purinoceptor 10; P2Y10; P2Y-like receptor
Function: Putative receptor for purines coupled to G-proteins.

Drugs by highest clinical status
Investigative: dioctanoylglycerol pyrophosphate (antagonist); LPA (agonist)
